Organism: Aspergillus nidulans FGSC A4
Source: Gene Ontology annotations
Aspect: biological process
Evidence codes: IBA biological aspect of ancestor

Genes annotated directly (3):
- ANIA_08806 (putative ceramide glucosyltransferase): involved in, IBA
- ANIA_05688 (putative cyclopropane-fatty-acyl-phospholipid synthase): involved in, IBA
- ANIA_07375 (uncharacterized protein): involved in, IBA

GO term: glucosylceramide biosynthetic process
The chemical reactions and pathways resulting in the formation of glucosylceramides, any compound composed of a ceramide backbone covalently linked to a glucose. The glucose can be further elongated with the sequential addition of various carbohydrate units.
Identifier: GO:0006679
Synonyms: glucosylceramide anabolism; glucosylceramide biosynthesis; glucosylceramide formation; glucosylceramide synthesis
Parent terms: is a glucosylceramide metabolic process; is a glycosphingolipid biosynthetic process; is a ceramide biosynthetic process
